GO term: basement membrane disassembly
Species: Homo sapiens
Database: Gene Ontology annotations
Description: The controlled breakdown of the basement membrane in the context of a normal process such as imaginal disc eversion.
Identifier: GO:0034769
Parent terms: is a extracellular matrix disassembly; is a basement membrane organization
Aspect: biological process
Evidence codes: IDA direct assay; IEA electronic annotation

Genes annotated directly (3):
- CMA1 (chymase 1): involved in, IDA (occurs in saphenous vein) PMID:27068509
- CTSS (cathepsin S): involved in, IDA PMID:22952693; IEA
- HPN (hepsin): involved in, IDA PMID:16908524
